# Usher Syndrome, Type I

Organism: Homo sapiens
Source: DisGeNET, curated associations
Class: Disease or Syndrome

Associated genes (6):
- MYO7A (myosin VIIA): score 1.00; CLINGEN, GENOMICS_ENGLAND, UNIPROT; 24 papers
- CDH23 (cadherin related 23): score 0.70; CLINGEN, GENOMICS_ENGLAND; 6 papers
- USH1C (USH1 protein network component harmonin): score 0.50; CLINGEN; 4 papers
- PCDH15 (protocadherin related 15): score 0.50; CLINGEN; 7 papers
- USH1G (USH1 protein network component sans): score 0.45; CLINGEN; 9 papers
- CIB2 (calcium and integrin binding family member 2): score 0.41; ORPHANET; 1 papers

UMLS: C1568247
